Organism: Homo sapiens
Source: miEAA, miRTarBase mature

microRNAs (3):
hsa-miR-26b-5p, hsa-miR-92b-3p, hsa-miR-30d-5p

microRNA set: HAGH
